# DNTTIP1 (deoxynucleotidyltransferase terminal interacting protein 1)

Organism: Homo sapiens
Source: ChEA3 tissue library, other lower GI
Content: genes co-expressed with the factor in samples of this tissue

Co-expressed genes (300):
UBXN6 GPS1 RABAC1 PLOD3 UBE2M MLST8 RHOC MAP1LC3A EIF3G ARF5 SF3B5 PSMA7 SART1 URM1 FIS1 IFITM1 POLR2E PSMC5 SGTA CENPB LMF2 COX4I1 NELFB TIMM44 VKORC1
PSMD4 DRAP1 SSR4 MPG COX6C PSMB6 YIF1A CCS PARK7 NDUFB8 RELA SELENOW RNASEK PSME1 FAM89B TBCB FAU COPS6 HSD17B10 PIN1 SLC25A6 GPR137 C12orf57 ATP6V1F DYNLL1
YIPF3 SNRPD2 PSMB7 TADA3 CHID1 TMEM208 UBXN1 FAM32A COX6A1 PFDN5 RNH1 RPS12 CCDC124 CSNK2B COX8A FIBP ELOB PSMB4 MAP1S NDUFB10 AP2S1 PRPF6 NDUFA6 CLTA MAN1B1
PSMB10 TIMM13 NDUFA11 P3H4 HCFC1R1 RPL37 NAXE MRPL4 RPS28 DDAH2 CLPP SSR2 EIF3K NDUFB2 ARL2 NDUFAF3 RPS21 OTUB1 NDUFB7 RPL29 SNRPB PRMT1 MTX1 WDR83OS PHPT1
ATP5MC2 PRDX2 TXN2 IFITM2 GSTP1 RNF181 CD63 RBM42 NDUFB9 NTMT1 MZT2B CHCHD2 STOML2 RPS13 VPS28 TRAPPC1 UQCRH TUFM MICOS13 BCKDK PRDX5 NDUFA13 RPS15 DHX30 NME3
AC012314.1 AC012314.2 AC012314.3 AC012314.4 AC012314.5 AC012314.6 COPE EEF1D AURKAIP1 MAF1 POLR2L MRPL28 SCAND1 PRR14 MRPL24 MCRS1 COXFA4 ZNF511 ISOC2 RPS14 HAX1 TRMT112 RNASEH2C USE1 NDUFB11
GPX4 RPL11 NOC2L PSMB1 TMEM219 PNKD CUEDC2 FARSA NHP2 ATP5PO ERGIC3 NDUFA12 PSMC3 SPSB3 RPS26 RPS5 ERCC1 NME2 SELENOH MRPL34 DDX49 MRPL20 SF3B4 S100A16 CDC37
PTPA BTF3 ANAPC11 BAD PLTP MRPL21 GET3 TOMM6 SH3BGRL3 ARFRP1 UQCR11 STX10 RPS15A TMEM205 TOMM7 NDUFS7 RBX1 COX6B1 COMMD6 SLC66A2 BANF1 ADRM1 XRCC1 ATP5MF NAPA
GSTO1 SGF29 CUTA CD99 MCRIP1 NDUFS6 KRTCAP2 BABAM1 PSME2 YIPF2 MRPL51 SF3B2 PGLS COX7C DBI JOSD2 AIP DPM2 GUK1 KDELR1 S100A13 RNF7 RPL18 SAP30BP EIF3I
ARID5A MRPS18B AUP1 EDF1 CDC42EP2 SEC61B PQBP1 DCTN3 RPS29 SSU72 RPL36 EIF1 MRPS12 SAP18 BEX3 MRPL27 RPS9 ZNHIT1 GPANK1 ATP5MG COMMD1 ATP5PF OAZ1 IFITM3 CNPY3
PMVK UBAC1 COX7A2 LSM7 ATOX1 METRN ALG3 LAMTOR4 RPL18A LAMTOR1 NAA10 CCM2 STUB1 VEGFB RRAS GNB2 PDCD5 UQCC2 HIGD2A DNAJC4 ATP5MJ TBL3 APRT PSMB5 UXT
NUDC USP11 RPL36AL TIMM8B MRPL14 DDX54 NEDD8 SNX17 RPS17 POLR2F NUDT16L1 ELOF1 CD2BP2 MRPL55 RPP21 ROMO1 NAA38 DPP7 TCF25 SSNA1 ATRAID ISG15 PFDN2 PSMB3 CCDC12
